cGMP-dependent protein kinase activity
Rattus norvegicus, Gene Ontology annotations

cGMP dependent catalysis of the reaction: ATP + a protein = ADP + a phosphoprotein.

Identifier: GO:0004692
Parent terms: is a cyclic nucleotide-dependent protein kinase activity
Aspect: molecular function
Evidence codes: IDA direct assay; IEA electronic annotation; ISO sequence orthology

Genes annotated directly (3):
- AABR07006724.1: enables, IEA
- Prkg1 (protein kinase cGMP-dependent 1): enables, IEA; ISO
- Prkg2 (protein kinase cGMP-dependent 2): enables, IDA PMID:7589584; IEA; ISO
